PMC7668098-pnas.2011884117.sd12.xlsx-downregulated DE genes-Glu RNA Hu-down-DE Genes
Homo sapiens, Enrichr library Rummagene signatures

Study: PMC7668098
Set type: gene sets mined from supplementary tables of open-access papers
Resource: https://rummagene.com/

Labelled down (216):
DUSP16, PLIN1, CCL4, SLITRK5, TRPM8, TAFA1, RAB11FIP2, SENP3, UBE2L5, NDUFA1, TONSL, ADGRG2, HS6ST3, CLIP1, ANXA5, WNK4, DCAF12L1, GET1, PRIMPOL, RHOF, MND1, CISD1, NOVA2, PLCG2, PLCXD2,
MVB12B, OPALIN, DNAI3, MAPRE2, SOSTDC1, ATF2, SLFNL1, ANP32CP, TRIM63, BDH2, KLHL40, TCIRG1, TXN2, ADSS1, ZNF566, CRACR2A, YAF2, DAAM2, KIF7, OPLAH, CEP19, KIF2C, P4HA3, AEBP1, JMJD7-PLA2G4B,
EIF4A3, OAS3, GREB1L, TRAPPC4, XBP1, CPLANE2, MOCS2, PTEN, UBQLN2, FGF10, SMIM13, IL13RA1, PLA2G4B, COL14A1, BHLHE22, VRK2, CD244, FGF2, ADGRD1, NDUFB2, FAM81A, CAMK2N2, MLLT11, ZNF703, ENPP2,
PDZK1, BCL2L11, HEG1, GPANK1, MT1X, LPAR6, MYO3A, KCNN3, RCVRN, GDPD1, RSPH10B2, PNPLA3, PTMA, SIRPG, CCDC181, AKAP5, SAMSN1, C1QL2, SYDE2, SMAD9, MMP21, NRG4, HAAO, ECM1, MAPKAPK2,
TEF, COX6A1, MYCBPAP, HMCN2, TDRD12, RSPH10B, GMPR, MYT1, SWI5, PBLD, MAP3K19, BTF3L4, CASP6, USP13, RPL35A, S100A1, CDK5, GPC4, HK3, UBE2L3, FAM170A, VWA3B, RASL11A, SRL, SETD7,
SMIM30, PDZK1P1, PBX1, DRC7, FAM43A, GTF2A2, ELOVL2, PDRG1, MT-CYB, CCSAP, HTR1A, ANP32A, ANKEF1, HPN, PARP4, NOS1, TSPYL5, CHP1, FZD7, SERPINB1, DACT2, RHOB, ZC3H6, BPIFC, B3GALT5,
MEGF8, NET1, FBLL1, RNF38, DGKG, HNMT, CA12, HNRNPA0, WDR3, SNN, CD163, DCTN6, TNN, CCL4L2, POU3F2, MT2A, NDUFB11, ZWINT, IRAK2, DHX58, RNF144B, SPARC, SIRPB1, LIPG, MCUB,
TACR3, PREX1, LAMB3, SCUBE2, ZDHHC1, JAG1, RNF130, TRMT10B, CBX2, NEK5, HELLS, IGFBPL1, RGS22, NHSL3, ATXN7L3B, SYN2, SCUBE1, EEF1AKMT1, MPC2, POU3F3, SRR, FGF1, MAS1, KLC2, LGALS3,
DCAF12L2, ABCC3, UBE2Q2, F13A1, PER1, GLT1D1, CCL4L1, DRC1, UBE2V2, IRAK3, MAP2K6, BMP4, ALPK3, ST18, PLEKHM3, ZCCHC17
